chromosome segregation variant WBPhenotype:0000773
Caenorhabditis elegans, WormEnrichr library RNAi Phenotypes WormBase 2018

Set type: genes associated with a phenotype

Genes (122):
- klp-15 (Kinesin motor domain-containing protein)
- bub-3 (Mitotic checkpoint protein bub-3)
- cpar-1 (Histone H3-like centromeric protein cpar-1)
- his-60 (Histone H4)
- his-15 (Histone H2B 1)
- ify-1 (Securin-like protein)
- rec-8 (Meiotic recombination protein rec-8)
- his-5 (Histone H4)
- hcp-4 (HoloCentric chromosome binding Protein)
- his-16 (Histone H2A)
- cls-3 (Protein CLASP-3)
- cls-2 (Protein CLASP-2;TOG domain-containing protein)
- his-40 (Histone H3)
- sas-5 (Spindle assembly abnormal protein 5)
- cdc-25.1 (M-phase inducer phosphatase cdc-25.1)
- knl-3 (Kinetochore NuLl)
- his-68 (Histone H2A)
- lin-5 (Spindle apparatus protein lin-5)
- his-59 (Histone H3)
- his-57 (Histone H2A)
- his-33 (Histone H2A)
- C29E4.12 (Protein FMC1 homolog)
- his-25 (Histone H3)
- cdl-1 (Histone RNA hairpin-binding protein)
- mau-2 (Maternal uncoordinated protein 2)
- cdt-1 (CDT1 Geminin-binding domain-containing protein)
- him-10 (Kinetochore protein Nuf2 homolog)
- his-43 (Histone H2A)
- fln-1 (Calponin-homology (CH) domain-containing protein;FiLamiN (actin binding protein) homolog)
- his-34 (Histone H2B 1)
- ran-3 (Regulator of chromosome condensation)
- his-64 (Histone H4)
- his-49 (Histone H3)
- F35G12.7 (Divalent-cation tolerance protein CutA)
- icp-1 (Inner centromere protein ARK-binding domain-containing protein)
- his-47 (Histone H2A)
- cdc-48.3 (ATPase family protein 2 homolog)
- cks-1 (Cyclin-dependent kinases regulatory subunit)
- rsa-1 (Serine/threonine-protein phosphatase 2A regulatory subunit rsa-1)
- npp-8 (Nucleoporin Nup133/Nup155-like C-terminal domain-containing protein;Nucleoporin Nup133/Nup155-like N-terminal domain-containing protein;Nucleoporin_N domain-containing protein)
- hcp-2 (HoloCentric chromosome binding Protein)
- gsp-2 (Serine/threonine-protein phosphatase PP1-beta)
- scc-1 (Sister chromatid cohesion protein 1)
- dhc-1 (Dynein heavy chain, cytoplasmic)
- fbxa-6 (F-box domain-containing protein)
- npp-19 (Nucleoporin NUP35)
- his-29 (Histone H2B 1)
- dnc-1 (Dynactin subunit 1;Dynein associated protein domain-containing protein)
- his-22 (Histone H2B 2)
- mel-26 (Protein maternal effect lethal 26;Protein roadkill)
- gck-1 (Germinal center kinase 1;non-specific serine/threonine protein kinase)
- hcp-1 (HoloCentric chromosome binding Protein)
- calu-1 (EF-hand domain-containing protein;Reticulocalbin-3)
- his-9 (Histone H3)
- coh-4 (Rad21/Rec8-like protein C-terminal eukaryotic domain-containing protein)
- pph-6 (Serine/threonine-protein phosphatase 6 catalytic subunit)
- him-1 (Structural maintenance of chromosomes protein 1)
- mel-28 (Protein mel-28)
- his-27 (Histone H3)
- ttn-1 (Ig-like domain-containing protein;Titin;Titin homolog)
- rack-1 (Small ribosomal subunit protein RACK1)
- his-38 (Histone H4)
- his-32 (Histone H3)
- tbg-1 (Tubulin gamma chain)
- his-13 (Histone H3)
- klp-17 (Kinesin motor domain-containing protein)
- his-46 (Histone H4)
- tag-342 (transcription initiation factor TFIID subunit 13 family protein)
- smc-3 (Structural maintenance of chromosomes protein 3)
- plk-1 (Serine/threonine-protein kinase plk-1)
- klp-3 (Kinesin-like protein;Kinesin-like protein klp-3)
- gpr-1 (G-protein regulator 1)
- air-2 (Aurora/IPL1-related protein kinase 2)
- hcp-3 (Histone H3-like centromeric protein hcp-3)
- his-54 (Histone H2B 2)
- klp-19 (Kinesin-like protein klp-19)
- his-65 (Histone H2A)
- his-28 (Histone H4)
- gpr-2 (G-protein regulator 2)
- his-12 (Histone H2A)
- his-11 (Histone H2B 1)
- emb-30 (Abnormal embryogenesis protein 30)
- lem-2 (LEM protein 2)
- scc-2 (Nipped-B-like protein scc-2)
- erh-2 (Enhancer of rudimentary homolog 2)
- ZK1055.6 (DUF4139 domain-containing protein;Protein F37C4.5;Transposase)
- dnc-2 (putative dynactin subunit 2)
- K06A5.2 (DUF389 domain membrane protein)
- cls-1 (Protein CLASP-1)
- his-20 (Histone H2B 2)
- vrk-1 (Serine/threonine-protein kinase VRK1)
- gsto-1 (Glutathione transferase omega-1)
- arx-1 (Actin-related protein 3)
- his-56 (Histone H4)
- his-52 (Histone H2B 2)
- his-61 (Histone H2A)
- his-4 (Histone H2B 2)
- math-8 (MATH domain-containing protein)
- npr-30 (G-protein coupled receptors family 1 profile domain-containing protein)
- smc-4 (Structural maintenance of chromosomes protein 4)
- his-50 (Histone H4)
- his-26 (Histone H4)
- lpin-1 (LNS2/PITP domain-containing protein)
- scc-3 (Cohesin subunit scc-3)
- kle-2 (Condensin-2 complex subunit kle-2)
- F58A4.6 (DUF4807 domain-containing protein)
- his-44 (Histone H2B 1)
- sep-1 (Separin homolog sep-1)
- coh-3 (Rad21/Rec8-like protein C-terminal eukaryotic domain-containing protein)
- enpl-1 (Endoplasmin homolog)
- his-18 (Histone H4)
- his-45 (Histone H3)
- emr-1 (Emerin homolog 1)
- coh-1 (Rad21/Rec8-like protein C-terminal eukaryotic domain-containing protein;Rad21_Rec8 domain-containing protein)
- air-1 (Aurora kinase)
- his-42 (Histone H3)
- csc-1 (Chromosome segregation and cytokinesis defective protein 1)
- baf-1 (Barrier-to-autointegration factor 1)
- tag-120 (Transmembrane BAX inhibitor motif-containing protein 4)
- ZK858.5 (TM2 domain-containing protein ZK858.5)
- his-30 (Histone H2A)
- klp-16 (Kinesin motor domain-containing protein)
